# Lymphocyte Apoptotic Process (GO:0070227)

Organism: Homo sapiens
Source: Enrichr library GO Biological Process 2026
Set type: genes annotated to a Gene Ontology biological process
Resource: http://www.geneontology.org/

Genes (9):
- BAX (BCL2 associated X, apoptosis regulator)
- CASP7 (caspase 7)
- CLC (Charcot-Leyden crystal galectin)
- EBF4 (EBF transcription factor 4)
- FASLG (Fas ligand)
- LMBR1L (limb development membrane protein 1 like)
- RIPK1 (receptor interacting serine/threonine kinase 1)
- SIVA1 (SIVA1 apoptosis inducing factor)
- TNFRSF21 (TNF receptor superfamily member 21)
